PURG (purine rich element binding protein G)
Homo sapiens, DoRothEA, low-confidence levels D and E

Confidence scale: A (highest, curated) to E (lowest, predicted from motifs or co-expression)

Confidence E, positive mode of regulation (241):
MCF2, PHYHIPL, GCK, GPSM1, SPEF2, LRRC4B, CDO1, ATP6V1G2, HOXA2, ECM2, IRF4, FAM162B, CDH24, TBX19, ST3GAL6, GRIA1, MXRA8, ATF7, SPATA6, PLEKHH2, GNL2, CTDSPL, GABBR1, DNAAF11, PSME3,
JAM2, BEND6, AIMP2, CLEC2D, NTAN1, ANKRD13B, CCDC74B, ISYNA1, C12orf60, CIBAR1, CPEB1, PLSCR4, COL9A2, KIF3C, AGPAT4, ZNF546, PRRT1, POGZ, ADGRB3, SPACDR, FMO2, RGS11, ZNF630, KRT222, EPB41L2,
JPH4, MYOZ3, TMOD2, NINL, FAM171A2, CERCAM, STK32A, MAP3K12, SEPTIN4, CLUH, ASPA, ADAMTS10, SLITRK5, MFSD11, POPDC3, USP35, SLC22A17, PA2G4, GSTM5, HOXB4, PCDH15, CRACD, NYAP1, SHROOM1, SOX12,
TRANK1, CYP27A1, KIAA1755, NAALADL1, MGARP, FIGN, FCGRT, TEX15, PARD6G, CTSK, GRIN2D, PPFIA4, MEX3B, FXYD2, TMEM121, PLA2R1, ARHGEF6, ZNF704, CTSF, CMTM3, ZNF521, ZC4H2, FBXO17, RARG, NR2F1,
ATP1B2, GAL3ST4, ARHGEF25, PPM1M, ACBD4, SMO, SGIP1, STARD9, SLC9A9, PIANP, SCN2B, RCN3, CNPY4, GPX8, TSKS, PSMG1, ABCA10, OXER1, GXYLT2, GPR26, FAM131B, PNMA8B, N4BP2L1, BTN3A3, EPOR,
KIF5A, LTBP3, RUNX1T1, TXLNB, AKAP19, RUSC1, CRMP1, GDPD5, CDKL2, TTBK2, HVCN1, TMEM221, HMGCLL1, ARL10, YPEL4, SULT1C4, C18orf54, FOXP2, SNRPN, NIPSNAP3B, TCEAL7, TMEM240, KRABD4, FGFR1OP2, CLEC11A,
KCNT2, HOXB3, FREM1, TMEM200B, CUBN, ADGRB2, ZNF117, TRO, RFTN2, ZFHX2, PRRT2, SCPEP1, SLIT1, SPATA18, CLEC4F, DNAH3, LRRC17, PIWIL4, GPR137C, ITGA2B, NAALAD2, TLCD5, ROBO3, PROCA1, RHOJ,
HMCN1, GPATCH4, PSMD7, FAM171B, BRSK1, CYTL1, CNTN1, CC2D2A, CCDC102B, EBF3, NRXN1, DLG4, GPR162, GLT8D2, CFAP92, TCF4, PRTFDC1, ADAM33, SLC17A7, CFAP96, LOXL3, UTP4, PALM, TMCC2, SLC16A4,
ABCG4, TNFRSF25, MAPK10, DNM3, WFIKKN2, SEMA6C, PAGR1, ZFP90, SLC35A1, TTLL3, KCND1, QPRT, FBXO39, FNDC11, LPCAT4, ASTN2, CERS1, CLIP2, HSPA9, S100PBP, SLC38A6, ARHGAP15, PABPC4L, ABCA8, OLFML1,
VASH2, IGIP, NXPH3, DTX3, GRK4, CABYR, GDPD3, CPT1C, PLXNC1, DCBLD1, GAB1, ITGA11, ARAP3, SHOX2, PIEZO2, BZW2
